# thyroid hormone generation

Organism: Homo sapiens
Source: Harmonizome dataset GO Biological Process Annotations 2025
Set type: biological process
Association: gene-biological process associations from curated gene annotations
Measurement: association by literature curation

The formation of either of the compounds secreted by the thyroid gland, mainly thyroxine and triiodothyronine. This is achieved by the iodination and joining of tyrosine molecules to form the precursor thyroglobin, proteolysis of this precursor gives rise to the thyroid hormones. (Gene Ontology, GO_0006590)

Genes (11):
- SLC5A5 (solute carrier family 5 member 5)
- DUOX1 (dual oxidase 1)
- CPQ (carboxypeptidase Q)
- TPO (thyroid peroxidase)
- TG (thyroglobulin)
- DIDO1 (death inducer-obliterator 1)
- CTSK (cathepsin K)
- CHGA (chromogranin A)
- FOXE1 (forkhead box E1)
- DIO2 (iodothyronine deiodinase 2)
- DUOX2 (dual oxidase 2)

Link: http://amigo.geneontology.org/amigo/term/GO:0006590
